# decreased double-negative T cell number

Organism: Mus musculus
Source: Mouse Genome Informatics, Mammalian Phenotype annotations of single-gene genotypes

reduced numbers of the subset of T cells found in the thymus that express neither CD4 nor CD8

Genes whose perturbation gives this phenotype (36):
- Gfi1 (growth factor independent 1 transcription repressor): Gfi1<tm4Tmo>/Gfi1<tm4Tmo> PMID:16397623
- Ikzf1 (IKAROS family zinc finger 1): Ikzf1<plstc>/Ikzf1<+> PMID:12871645; Ikzf1<tm2.1Smale>/Ikzf1<tm2.1Smale> PMID:24013668
- Lrrc8a (leucine rich repeat containing 8A VRAC subunit A): Lrrc8a<tm1.1Geha>/Lrrc8a<tm1.1Geha> PMID:24752297
- Lrfn2 (leucine rich repeat and fibronectin type III domain containing 2): Lrfn2<Tg(CD2-Myb/en)5Kmw>/Lrfn2<Tg(CD2-Myb/en)5Kmw> PMID:7926766
- Gata3 (GATA binding protein 3): Gata3<tm2Jeng>/Gata3<tm2Jeng> PMID:19934022
- Kmt2e (lysine (K)-specific methyltransferase 2E): Kmt2e<tm1.1Hjf>/Kmt2e<tm1.1Hjf> PMID:18952892
- Igh (immunoglobulin heavy chain complex): Igh<tm1(PAX5)Mbu>/Igh<tm1(PAX5)Mbu> PMID:16968900; Igh<tm1(PAX5)Mbu>/Igh<+> PMID:16968900
- Mdm2 (MDM2 proto-oncogene): Mdm2<tm1Bay>/Mdm2<tm1Mep> PMID:12509446
- Mcl1 (myeloid cell leukemia sequence 1): Mcl1<tm1Yen>/Mcl1<tm1Yen> PMID:19234191
- Kitl (kit ligand): Kitl<tm3.1Pbes>/Kitl<tm3.1Pbes> PMID:19874813
- Pdia6 (protein disulfide isomerase associated 6): Pdia6<em1Btlr>/Pdia6<m1Btlr> PMID:31985756
- Cdk6 (cyclin dependent kinase 6): Cdk6<tm1Phin>/Cdk6<tm1Phin> PMID:19155308
- Notch1 (notch 1): Notch1<tm2Pst>/Notch1<tm2Pst> PMID:18227520
- Il2rg (interleukin 2 receptor, gamma chain): Il2rg<tm1Wjl>/Y PMID:7697543
- Pax1 (paired box 1): Pax1<un-i>/Pax1<un-i> PMID:16093716
- Msi2 (musashi RNA-binding protein 2): Msi2<Gt(E035H03)Wrst>/Msi2<Gt(E035H03)Wrst> PMID:21613258
- Kat6a (K(lysine) acetyltransferase 6A): Kat6a<tm1Avo>/Kat6a<tm1Avo> PMID:16651658
- Prkdc (protein kinase, DNA activated, catalytic polypeptide): Prkdc<tm1.1Bpcc>/Prkdc<tm1.1Bpcc> PMID:21482716
- Nfkbia (nuclear factor of kappa light polypeptide gene enhancer in B cells inhibitor, alpha): Nfkbia<tm1Fey>/Nfkbia<tm1Fey> PMID:11067893
- Tap1 (transporter 1, ATP-binding cassette, sub-family B (MDR/TAP)): Tap1<tm1Arp>/Tap1<tm1Arp> PMID:1473153
- Spi1 (Spi-1 proto-oncogene): Spi1<tm3Dgt>/Spi1<tm3Dgt> PMID:17994017
- Gpr15 (G protein-coupled receptor 15): Gpr15<tm1.1Litt>/Gpr15<tm1.1Litt> PMID:23661644
- Rpl22 (ribosomal protein L22): Rpl22<Gt(GST000137)Lex>/Rpl22<Gt(GST000137)Lex> PMID:17555992
- Lig4 (ligase IV, DNA, ATP-dependent): Lig4<tm2.1Fwa>/Lig4<tm2.1Fwa> PMID:20133615
- Rorc (RAR-related orphan receptor gamma): Rorc<tm2Litt>/Rorc<tm2Litt> PMID:15247480
- Vav1 (vav guanine nucleotide exchange factor 1): Vav1<tm1Tyb>/Vav1<tm1Tyb> PMID:16169499; Vav1<tm2Tyb>/Vav1<tm2Tyb> PMID:16169499
- Ncaph2 (non-SMC condensin II complex, subunit H2): Ncaph2<nes>/Ncaph2<nes> PMID:17640884
- Foxn1 (forkhead box N1): Foxn1<tm1Nrm>/Foxn1<tm1Nrm> PMID:14528302
- Lat (linker for activation of T cells): Lat<tm1Les>/Lat<tm1Les> PMID:10204488; Lat<tm1Bpay>/Lat<tm1Bpay> PMID:12871507
- Rag2 (recombination activating gene 2): Rag2<tm1Fwa>/Rag2<tm1Fwa> PMID:11751756; Rag2<tm1Mao>/Rag2<tm1Mao> PMID:12531919; Rag2<tm1Fwa>/Rag2<tm1Mao> PMID:12531919
- Il2 (interleukin 2): Il2<tm1Hor>/Il2<tm1Hor> PMID:8402910
- Rad50 (RAD50 double strand break repair protein): Rad50<tm2Jpt>/Rad50<tm2Jpt> PMID:16357220
- Rnf8 (ring finger protein 8): Rnf8<Gt(RRR260)Byg>/Rnf8<Gt(RRR260)Byg> PMID:20385750; Rnf8<Gt(AS0574)Wtsi>/Rnf8<Gt(AS0574)Wtsi> PMID:20385750
- Ptcra (pre T cell antigen receptor alpha): Ptcra<tm1Bjf>/Ptcra<+>
- Flt3l (FMS-like tyrosine kinase 3 ligand): Flt3l<tm1Imx>/Flt3l<tm1Imx> PMID:12387740
- Lcp2 (lymphocyte cytosolic protein 2): Lcp2<tm1.1Wz>/Lcp2<tm1.1Wz> PMID:19401562

Further genes annotated to more specific terms (14):
Prkch Tle4 Pole3 Dclre1c Arhgap45 Syk Prkcq Mirc14 Snrnp40 Ptprc Mcm4 Tsc22d3 Bcl11a Zbtb1

Identifier: MP:0005089
Synonyms: decreased CD4-CD8- T cell count; decreased CD4-CD8- T cell numbers; decreased double negative T cell number; decreased double-negative T cell count; decreased double-negative T cell numbers; decreased double-negative T-cell numbers
Parent terms: is a abnormal double-negative T cell morphology; is a decreased T cell number
Child terms with annotated genes: decreased DN1 thymic pro-T cell number (10); decreased DN2 thymocyte number (7); decreased DN3 thymocyte number (6); decreased DN4 thymocyte number (9)
